Cell type: Choroid plexus cells
Species: Mus musculus
Database: PanglaoDB
Organ: Brain
Germ layer: Ectoderm

Canonical markers (9):
Aqp1, Ca12, Chmp1a, Clic6, Kl, Slc26a11, Slc4a10, Sostdc1, Ttr

Other markers (13):
Cldn1, Cldn2, Htr2c, Prlr, Slc13a4, Slc16a2, Slc23a2, Slc29a4, Slc2a12, Slc31a1, Slc4a2, Slc4a5, Wfikkn2
